Organism: Rattus norvegicus
Source: miEAA, GO Annotations indirect mature

microRNAs (4):
- rno-miR-34a-5p
- rno-miR-7a-5p
- rno-miR-7b
- rno-miR-93-5p

microRNA set: embryonic process involved in female pregnancy (GO:0060136)
